decreased basal metabolism
Mus musculus, Mouse Genome Informatics, Mammalian Phenotype annotations of single-gene genotypes

decrease in heat production of an organism at the lowest level of cell chemistry in an inactive, awake, and fasting state

Identifier: MP:0020234
Parent terms: is a abnormal basal metabolism

Genes whose perturbation gives this phenotype (13):
- Acot13 (acyl-CoA thioesterase 13): Acot13<tm1Deco>/Acot13<tm1Deco> PMID:22345407
- Ndufa1 (NADH:ubiquinone oxidoreductase subunit A1): Ndufa1<tm1.1Nay>/Y PMID:28506826
- Nucks1 (nuclear casein kinase and cyclin-dependent kinase substrate 1): Nucks1<tm1.2Vter>/Nucks1<tm1.2Vter> PMID:24931609
- Umod (uromodulin): Umod<urehr4>/Umod<urehr4> PMID:19692485; Umod<urehr4>/Umod<+> PMID:19692485
- Oma1 (OMA1 zinc metallopeptidase): Oma1<tm1Otin>/Oma1<tm1Otin> PMID:22433842
- Leap2 (liver-expressed antimicrobial peptide 2): Leap2<em1Jmz>/Leap2<em1Jmz> PMID:34428557
- Tbc1d4 (TBC1 domain family, member 4): Tbc1d4<tm1.2Arte>/Tbc1d4<tm1.2Arte> PMID:23078342
- Pitrm1 (pitrilysin metallepetidase 1): Pitrm1<tm1a(KOMP)Wtsi>/Pitrm1<+> PMID:26697887
- Uqcrfs1 (ubiquinol-cytochrome c reductase, Rieske iron-sulfur polypeptide 1): Uqcrfs1<tm1.1Hek>/Uqcrfs1<+> PMID:22028811
- C2cd5 (C2 calcium-dependent domain containing 5): C2cd5<Gt(IST12020E4)Tigm>/C2cd5<Gt(IST12020E4)Tigm> PMID:29378832
- Cavin1 (caveolae associated 1): Cavin1<tm1Pfp>/Cavin1<tm1Pfp> PMID:18840361
- Htr6 (5-hydroxytryptamine (serotonin) receptor 6): Htr6<tm1Arte>/Htr6<tm1Arte> PMID:18755168
- Dll1 (delta like canonical Notch ligand 1): Dll1<tm1Gos>/Dll1<+> PMID:19562077
